Disease: Guillain-Barre syndrome
Species: Mus musculus
Database: Alliance of Genome Resources disease annotations
Description: An autoimmune disease of peripheral nervous system that causes body's immune system to attack part of the peripheral nervous system.
Identifier: DOID:12842
Synonyms: acute autoimmune neuropathies; Acute Autoimmune Neuropathy; Acute Infectious Polyneuritis; acute infective polyneuritis; Acute Inflammatory Demyelinating Polyradiculoneuropathy; acute inflammatory demyelinating polyradiculopathy
Parent terms: is a autoimmune disease of peripheral nervous system; is a syndrome; is a polyradiculoneuropathy
Evidence codes: IEA electronic annotation; TAS traceable author statement

Associated genes (10):
- Cst3 (cystatin C): marker via orthology, IEA based on CST3 (Hsa)
- Hcrt (hypocretin): marker via orthology, IEA based on HCRT (Hsa)
- Ccl2 (C-C motif chemokine ligand 2): marker via orthology, IEA based on CCL2 (Hsa)
- Ctsb (cathepsin B): marker via orthology, IEA based on CTSB (Hsa)
- Apoa4 (apolipoprotein A-IV): marker via orthology, IEA based on APOA4 (Hsa)
- Ccl12 (C-C motif chemokine ligand 12): marker via orthology, IEA based on CCL2 (Hsa)
- Pmp22 (peripheral myelin protein 22): implicated via orthology, IEA based on PMP22 (Hsa)
- Cd86 (CD86 antigen): implicated, TAS (Cd86<tm1Shr>) PMID:11535635; TAS (Cd86<tm1Shr>) PMID:19050296
- Aire (autoimmune regulator): implicated, TAS (Aire<tm1Mand>) PMID:22490868
- Gdnf (glial cell line derived neurotrophic factor): marker via orthology, IEA based on GDNF (Hsa)
